Organism: Homo sapiens
Source: Harmonizome dataset GO Biological Process Annotations 2023
Set type: biological process
Association: gene-biological process associations from curated gene annotations
Measurement: association by literature curation

Genes (43):
- ARHGEF6 (Rac/Cdc42 guanine nucleotide exchange factor 6)
- CCM2 (CCM2 scaffold protein)
- CRKL (CRK like proto-oncogene, adaptor protein)
- DAXX (death domain associated protein)
- DUSP9 (dual specificity phosphatase 9)
- GPS1 (G protein pathway suppressor 1)
- GPS2 (G protein pathway suppressor 2)
- IKBKB (inhibitor of nuclear factor kappa B kinase subunit beta)
- LGALS9 (galectin 9)
- LRRK2 (leucine rich repeat kinase 2)
- MAP2K3 (mitogen-activated protein kinase kinase 3)
- MAP2K4 (mitogen-activated protein kinase kinase 4)
- MAP2K6 (mitogen-activated protein kinase kinase 6)
- MAP2K7 (mitogen-activated protein kinase kinase 7)
- MAP3K10 (mitogen-activated protein kinase kinase kinase 10)
- MAP3K11 (mitogen-activated protein kinase kinase kinase 11)
- MAP3K12 (mitogen-activated protein kinase kinase kinase 12)
- MAP3K13 (mitogen-activated protein kinase kinase kinase 13)
- MAP3K20 (mitogen-activated protein kinase kinase kinase 20)
- MAP3K5 (mitogen-activated protein kinase kinase kinase 5)
- MAP3K7 (mitogen-activated protein kinase kinase kinase 7)
- MAP4K1 (mitogen-activated protein kinase kinase kinase kinase 1)
- MAP4K2 (mitogen-activated protein kinase kinase kinase kinase 2)
- MAP4K3 (mitogen-activated protein kinase kinase kinase kinase 3)
- MAPK1 (mitogen-activated protein kinase 1)
- MAPK10 (mitogen-activated protein kinase 10)
- MAPK11 (mitogen-activated protein kinase 11)
- MAPK13 (mitogen-activated protein kinase 13)
- MAPK14 (mitogen-activated protein kinase 14)
- MAPK3 (mitogen-activated protein kinase 3)
- MAPK8 (mitogen-activated protein kinase 8)
- MAPK8IP1 (mitogen-activated protein kinase 8 interacting protein 1)
- MAPK8IP2 (mitogen-activated protein kinase 8 interacting protein 2)
- MAPK9 (mitogen-activated protein kinase 9)
- MINK1 (misshapen like kinase 1)
- PTGER4 (prostaglandin E receptor 4)
- SH2D3A (SH2 domain containing 3A)
- SH2D3C (SH2 domain containing 3C)
- TAOK2 (TAO kinase 2)
- TNFRSF19 (TNF receptor superfamily member 19)
- TRIB1 (tribbles pseudokinase 1)
- ZFP36 (ZFP36 zinc finger CCCH-type)
- ZFP36L1 (ZFP36 like 1 zinc finger CCCH-type)

Set: stress-activated MAPK cascade
A series of molecular signals in which a stress-activated MAP kinase cascade relays one or more of the signals; MAP kinase cascades involve at least three protein kinase activities and culminate in the phosphorylation and activation of a MAP kinase. (Gene Ontology, GO_0051403)
Link: http://amigo.geneontology.org/amigo/term/GO_0051403
